Organism: Homo sapiens
Source: miEAA, NPInter mature

microRNAs (3):
- hsa-miR-103a-2-5p
- hsa-miR-423-5p
- hsa-miR-4500

microRNA set: LLGL2
